Kinase: PRKACA (protein kinase cAMP-activated catalytic subunit alpha)
Species: Homo sapiens
Database: KEA3, PIPs library
Content: binding partners predicted by PIPs

Interacting proteins (38):
ACTG1 CALM2 CCNE2 CDC25A CDK4 CHEK1 COPB2 DLG1 GART GIT2 GRIK2 HGS INSR JAK2 JUN JUNB JUP MAP2K1 MAP2K2 MAPK3 MAPRE1 MCM3 NFKBIA NRAS PDPK1
PPID PRKAR1A PRKAR2A PRKAR2B PRKCA PRKCE PRKCG RAF1 SGK1 SGK2 SGK3 YWHAB ZAP70
